Organism: Caenorhabditis elegans
Source: WormBase anatomy annotations

Genes expressed here (7):
- nhr-2 (Nuclear hormone receptor family member nhr-2): uncertain, WBPaper00002779
- hlh-2 (Helix-loop-helix protein hlh-2): WBPaper00002826
- hlh-14 (Helix-loop-helix protein 14): WBPaper00006354
- ten-1 (EGF-like domain-containing protein;Teneurin-1;Tox-GHH domain-containing protein): WBPaper00025239
- hcp-3 (Histone H3-like centromeric protein hcp-3): uncertain, WBPaper00005281
- egl-18 (Putative transcription factor egl-18): WBPaper00004833
- elt-6 (Transcription factor elt-6): WBPaper00004833

Genes expressed here: WBPaper00040986 (26):
- swsn-7 (ARID domain-containing protein;SWI/SNF chromatin remodeling complex subunit swsn-7)
- sma-9 (Transcription factor sma-9)
- dhhc-10 (Palmitoyltransferase)
- C25D7.10 (TPT domain-containing protein)
- sup-37 (C2H2-type domain-containing protein)
- saeg-2 (Suppressor of activated egl-4 protein 2)
- nfyb-1 (Nuclear transcription factor Y subunit nfyb-1)
- ceh-43 (Homeobox domain-containing protein;Homeobox protein ceh-43)
- lin-26 (Transcription factor lin-26)
- R144.3 (C2H2-type domain-containing protein)
- zip-8 (bZIP transcription factor 8)
- nob-1 (Homeobox protein nob-1)
- F16B12.6 (DUF7747 domain-containing protein)
- nhr-25 (Nuclear hormone receptor family member nhr-25)
- moe-3 (CCCH-type zinc finger protein moe-3)
- eor-1 (C2H2-type domain-containing protein;Zinc finger protein)
- pbrm-1 (Bromo domain-containing protein;HMG box domain-containing protein)
- ceh-21 (Homeobox protein ceh-21)
- T22C8.3 (C2H2-type domain-containing protein)
- die-1 (C2H2-type domain-containing protein)
- pax-3 (Paired box protein 3 homolog)
- cnd-1 (Neurogenic differentiation factor 1)
- dpl-1 (Transcription factor dpl-1)
- fkh-4 (Forkhead box protein fkh-4)
- cep-1 (Transcription factor cep-1)
- ceh-41 (Homeobox domain-containing protein)

Structure: ABplapppa
embryonic cell
Identifier: WBbt:0006697
Parent terms: is a embryonic cell
